Organism: Escherichia coli K-12
Source: Gene Ontology annotations
Aspect: biological process
Evidence codes: IBA biological aspect of ancestor; IDA direct assay; IMP mutant phenotype

Genes annotated directly (5):
- dinB (DNA polymerase IV): acts upstream of or within, IDA PMID:10488344
- rarA (replication-associated recombination protein A): involved in, IBA
- recF (recombination mediator protein RecF): acts upstream of or within, IMP PMID:9108043 | involved in, IBA
- recR (recombination mediator protein RecR): acts upstream of or within, IMP PMID:9108043
- ybjD (DUF2813 domain-containing protein YbjD): involved in, IBA

GO term: DNA synthesis involved in DNA repair
Synthesis of DNA that proceeds from the broken 3' single-strand DNA end and uses the homologous intact duplex as the template.
Identifier: GO:0000731
Parent terms: is a DNA biosynthetic process; part of DNA repair
